# identical protein binding (GO:0042802) (part 1 of 2)

Organism: Homo sapiens
Source: miEAA, GO Annotations indirect mature

microRNAs (2500):
hsa-miR-4267 hsa-miR-7849-3p hsa-miR-7973 hsa-miR-522-3p hsa-miR-3928-3p hsa-miR-329-3p hsa-miR-383-5p hsa-miR-548ah-3p hsa-miR-718 hsa-miR-4288 hsa-miR-6511b-3p hsa-miR-4797-5p hsa-miR-3940-3p hsa-miR-6895-3p hsa-miR-7112-5p hsa-miR-105-5p hsa-miR-3135a hsa-miR-4329 hsa-miR-3065-3p hsa-miR-34c-5p hsa-miR-181b-3p hsa-miR-6721-5p hsa-miR-3529-5p hsa-miR-6890-5p hsa-miR-6756-5p
hsa-miR-6072 hsa-miR-4494 hsa-miR-3137 hsa-miR-7106-3p hsa-miR-4783-3p hsa-miR-3144-3p hsa-miR-1265 hsa-miR-569 hsa-miR-6069 hsa-miR-664b-5p hsa-miR-26b-3p hsa-miR-548ac hsa-miR-4749-3p hsa-miR-4485-5p hsa-miR-5706 hsa-miR-1279 hsa-miR-374a-5p hsa-let-7a-3p hsa-miR-199b-3p hsa-let-7d-3p hsa-miR-371b-3p hsa-miR-7976 hsa-miR-548c-3p hsa-miR-4716-3p hsa-miR-200a-3p
hsa-miR-3616-5p hsa-miR-6737-3p hsa-miR-7843-3p hsa-miR-6862-3p hsa-miR-6128 hsa-miR-3064-5p hsa-miR-3122 hsa-miR-2392 hsa-miR-6081 hsa-miR-30b-5p hsa-miR-3156-3p hsa-miR-513a-3p hsa-miR-6788-5p hsa-miR-8071 hsa-miR-4695-5p hsa-miR-5187-5p hsa-miR-1915-3p hsa-miR-6886-5p hsa-miR-181b-5p hsa-miR-3606-3p hsa-miR-6815-3p hsa-miR-6506-5p hsa-miR-3150a-5p hsa-miR-124-3p hsa-miR-593-3p
hsa-miR-483-5p hsa-miR-4724-3p hsa-miR-3116 hsa-miR-2114-5p hsa-miR-4454 hsa-let-7a-5p hsa-miR-525-3p hsa-miR-19a-3p hsa-miR-6769b-5p hsa-miR-6751-3p hsa-miR-940 hsa-miR-1225-3p hsa-miR-4747-5p hsa-miR-367-5p hsa-miR-4311 hsa-miR-4640-5p hsa-miR-3612 hsa-miR-6780a-3p hsa-miR-150-3p hsa-miR-1343-3p hsa-miR-3622b-5p hsa-miR-4468 hsa-miR-1252-5p hsa-miR-6748-5p hsa-miR-5584-3p
hsa-miR-138-1-3p hsa-miR-409-3p hsa-miR-4701-3p hsa-miR-5581-5p hsa-miR-6797-3p hsa-miR-616-3p hsa-miR-4750-5p hsa-miR-3170 hsa-miR-6809-3p hsa-miR-609 hsa-miR-6880-3p hsa-miR-4790-5p hsa-miR-4465 hsa-miR-3177-5p hsa-miR-16-1-3p hsa-miR-6839-3p hsa-miR-188-3p hsa-miR-4467 hsa-miR-1270 hsa-miR-8053 hsa-miR-5196-3p hsa-miR-6836-3p hsa-miR-7160-5p hsa-miR-431-3p hsa-miR-6511a-3p
hsa-miR-3124-3p hsa-miR-519c-5p hsa-miR-1224-5p hsa-miR-1299 hsa-miR-6722-5p hsa-miR-6502-3p hsa-miR-6726-3p hsa-miR-6810-5p hsa-miR-552-3p hsa-miR-513c-3p hsa-miR-199b-5p hsa-miR-3605-3p hsa-miR-4650-3p hsa-miR-603 hsa-miR-6768-3p hsa-miR-361-3p hsa-miR-613 hsa-miR-4695-3p hsa-miR-151a-5p hsa-miR-4638-5p hsa-miR-4689 hsa-let-7g-5p hsa-miR-3192-3p hsa-miR-376a-5p hsa-miR-374c-3p
hsa-miR-492 hsa-miR-3680-3p hsa-miR-4674 hsa-miR-495-3p hsa-miR-7703 hsa-miR-4804-5p hsa-miR-877-3p hsa-miR-6130 hsa-miR-1296-5p hsa-miR-26a-5p hsa-miR-129-1-3p hsa-miR-6822-5p hsa-miR-764 hsa-miR-376c-3p hsa-miR-4734 hsa-miR-2053 hsa-miR-3935 hsa-miR-377-3p hsa-miR-519d-3p hsa-miR-29c-5p hsa-miR-6892-3p hsa-miR-1295b-3p hsa-miR-4677-5p hsa-miR-3130-5p hsa-miR-4294
hsa-miR-148a-3p hsa-miR-148b-5p hsa-miR-320b hsa-miR-6799-5p hsa-miR-513a-5p hsa-miR-1237-3p hsa-miR-4519 hsa-miR-3169 hsa-miR-675-3p hsa-miR-6888-3p hsa-miR-6505-3p hsa-miR-6831-5p hsa-miR-5190 hsa-miR-548d-5p hsa-miR-1182 hsa-miR-203a-5p hsa-miR-378e hsa-miR-18b-3p hsa-miR-544b hsa-miR-153-5p hsa-miR-4766-3p hsa-miR-141-3p hsa-miR-183-3p hsa-miR-3165 hsa-miR-4717-3p
hsa-miR-5787 hsa-miR-921 hsa-miR-6868-3p hsa-miR-676-3p hsa-miR-1229-3p hsa-miR-4524b-3p hsa-miR-7975 hsa-miR-93-3p hsa-miR-431-5p hsa-miR-23b-5p hsa-miR-4793-3p hsa-miR-4296 hsa-miR-451a hsa-miR-4433a-3p hsa-let-7d-5p hsa-miR-4649-5p hsa-miR-615-5p hsa-miR-7152-5p hsa-miR-342-3p hsa-miR-519c-3p hsa-miR-338-5p hsa-miR-6822-3p hsa-miR-96-5p hsa-miR-937-5p hsa-miR-3918
hsa-miR-145-3p hsa-miR-4737 hsa-miR-7702 hsa-miR-3646 hsa-miR-2682-3p hsa-miR-8062 hsa-miR-6794-5p hsa-miR-524-3p hsa-miR-4278 hsa-miR-4435 hsa-miR-6853-5p hsa-miR-515-5p hsa-miR-423-3p hsa-miR-452-5p hsa-miR-550b-2-5p hsa-miR-6813-3p hsa-miR-3613-3p hsa-miR-4750-3p hsa-miR-630 hsa-miR-3972 hsa-miR-3166 hsa-miR-134-5p hsa-miR-4438 hsa-miR-659-5p hsa-miR-627-5p
hsa-miR-548ai hsa-miR-361-5p hsa-miR-501-3p hsa-miR-125a-3p hsa-miR-6514-5p hsa-miR-3657 hsa-miR-187-5p hsa-miR-3614-5p hsa-miR-6506-3p hsa-miR-1976 hsa-miR-498-5p hsa-miR-3679-3p hsa-miR-4526 hsa-miR-3150a-3p hsa-miR-1289 hsa-miR-4301 hsa-miR-4784 hsa-miR-2681-5p hsa-miR-4429 hsa-miR-4466 hsa-miR-4795-5p hsa-miR-1322 hsa-miR-4755-3p hsa-miR-765 hsa-miR-20a-5p
hsa-miR-3688-3p hsa-miR-5003-3p hsa-miR-3151-3p hsa-miR-575 hsa-miR-4289 hsa-miR-6715b-5p hsa-miR-302b-5p hsa-let-7e-3p hsa-miR-224-3p hsa-miR-2113 hsa-miR-943 hsa-miR-6759-5p hsa-miR-186-5p hsa-miR-4472 hsa-miR-218-1-3p hsa-miR-2277-5p hsa-miR-6758-3p hsa-miR-6829-5p hsa-miR-1285-5p hsa-miR-1255a hsa-miR-4785 hsa-miR-10b-5p hsa-miR-23b-3p hsa-let-7b-3p hsa-miR-4789-5p
hsa-miR-6868-5p hsa-miR-5696 hsa-miR-330-5p hsa-miR-4781-3p hsa-miR-548al hsa-miR-6727-3p hsa-miR-1283 hsa-miR-6780b-5p hsa-miR-4718 hsa-miR-133a-5p hsa-miR-4728-5p hsa-miR-1257 hsa-miR-4450 hsa-miR-6754-5p hsa-miR-6747-3p hsa-miR-3620-5p hsa-miR-548j-5p hsa-miR-4736 hsa-miR-6877-5p hsa-miR-3675-5p hsa-miR-519e-3p hsa-miR-5587-3p hsa-miR-4436b-3p hsa-miR-548ad-5p hsa-miR-7109-3p
hsa-miR-494-3p hsa-miR-8064 hsa-miR-629-5p hsa-miR-4495 hsa-miR-6753-3p hsa-let-7f-1-3p hsa-miR-5011-3p hsa-miR-4796-3p hsa-miR-24-3p hsa-miR-708-3p hsa-miR-3691-5p hsa-miR-107 hsa-miR-373-5p hsa-miR-6856-5p hsa-miR-516b-3p hsa-miR-6746-3p hsa-miR-7704 hsa-miR-620 hsa-miR-380-3p hsa-miR-3178 hsa-miR-371a-5p hsa-miR-181c-3p hsa-miR-4746-5p hsa-miR-4722-5p hsa-miR-4269
hsa-miR-6838-5p hsa-miR-3937 hsa-miR-6726-5p hsa-miR-625-3p hsa-miR-6825-3p hsa-miR-3186-5p hsa-miR-185-5p hsa-miR-4778-5p hsa-miR-320c hsa-miR-374b-5p hsa-miR-6511a-5p hsa-miR-29b-1-5p hsa-miR-3174 hsa-miR-3175 hsa-miR-6894-5p hsa-miR-4803 hsa-miR-1302 hsa-miR-4774-3p hsa-miR-4273 hsa-miR-4439 hsa-miR-758-3p hsa-miR-548u hsa-miR-432-3p hsa-miR-548j-3p hsa-miR-6891-3p
hsa-miR-6837-3p hsa-miR-4703-3p hsa-miR-378f hsa-miR-4474-5p hsa-miR-4426 hsa-miR-496 hsa-miR-1304-3p hsa-miR-653-3p hsa-miR-4504 hsa-miR-520e-3p hsa-miR-130a-5p hsa-miR-551b-5p hsa-miR-6773-3p hsa-miR-224-5p hsa-miR-6760-5p hsa-miR-6878-3p hsa-miR-4420 hsa-miR-5591-5p hsa-miR-4655-5p hsa-miR-4764-5p hsa-miR-942-5p hsa-miR-4733-3p hsa-miR-4735-5p hsa-miR-500a-3p hsa-miR-1262
hsa-miR-122-5p hsa-miR-6774-5p hsa-miR-6842-5p hsa-miR-675-5p hsa-miR-3938 hsa-miR-205-3p hsa-miR-4779 hsa-miR-4804-3p hsa-miR-6855-5p hsa-miR-548ao-5p hsa-miR-1538 hsa-miR-1250-5p hsa-miR-7106-5p hsa-miR-1266-5p hsa-miR-4316 hsa-miR-146b-5p hsa-miR-3688-5p hsa-miR-5002-5p hsa-miR-875-3p hsa-miR-4720-3p hsa-miR-5001-3p hsa-miR-4787-5p hsa-miR-4326 hsa-miR-6717-5p hsa-miR-331-3p
hsa-miR-548b-5p hsa-miR-212-5p hsa-miR-1295b-5p hsa-let-7a-2-3p hsa-miR-6864-5p hsa-miR-6871-3p hsa-miR-3689a-5p hsa-miR-6846-3p hsa-miR-1288-3p hsa-miR-4272 hsa-miR-4505 hsa-miR-4291 hsa-miR-4535 hsa-miR-4423-3p hsa-miR-518d-3p hsa-miR-4758-3p hsa-miR-8082 hsa-miR-4300 hsa-miR-548x-5p hsa-miR-490-5p hsa-miR-4725-3p hsa-miR-4678 hsa-miR-8059 hsa-miR-3973 hsa-miR-4731-5p
hsa-miR-2278 hsa-miR-5695 hsa-miR-192-5p hsa-miR-4679 hsa-miR-520g-3p hsa-miR-3177-3p hsa-miR-217-5p hsa-miR-7159-3p hsa-miR-126-3p hsa-miR-6503-3p hsa-miR-5010-5p hsa-miR-1273h-3p hsa-miR-3943 hsa-miR-7113-3p hsa-miR-941 hsa-miR-4696 hsa-miR-4796-5p hsa-miR-4690-3p hsa-miR-4732-3p hsa-miR-7153-5p hsa-miR-6759-3p hsa-miR-22-5p hsa-miR-6797-5p hsa-miR-412-3p hsa-miR-570-5p
hsa-miR-3927-5p hsa-miR-6739-3p hsa-miR-4676-3p hsa-miR-2114-3p hsa-miR-6749-3p hsa-miR-3617-5p hsa-miR-6831-3p hsa-miR-5585-3p hsa-miR-211-3p hsa-miR-518e-3p hsa-miR-6732-3p hsa-miR-4767 hsa-miR-4508 hsa-miR-488-5p hsa-miR-548f-3p hsa-miR-6833-5p hsa-miR-339-5p hsa-miR-4261 hsa-miR-4760-3p hsa-miR-557 hsa-miR-210-3p hsa-miR-4657 hsa-miR-548at-5p hsa-miR-6127 hsa-miR-192-3p
hsa-miR-10a-3p hsa-miR-6874-3p hsa-miR-3118 hsa-miR-548as-5p hsa-miR-4708-3p hsa-miR-542-3p hsa-miR-6729-5p hsa-miR-656-3p hsa-miR-6733-3p hsa-miR-19a-5p hsa-miR-4683 hsa-miR-4670-5p hsa-miR-655-5p hsa-miR-5699-3p hsa-miR-4797-3p hsa-miR-203a-3p hsa-miR-4451 hsa-miR-183-5p hsa-miR-4729 hsa-miR-1296-3p hsa-miR-1236-5p hsa-miR-4513 hsa-miR-4310 hsa-miR-302e hsa-miR-4529-5p
hsa-miR-548at-3p hsa-miR-3913-3p hsa-miR-4268 hsa-miR-32-3p hsa-miR-99a-5p hsa-miR-563 hsa-miR-548as-3p hsa-miR-4491 hsa-miR-6084 hsa-miR-605-3p hsa-miR-6076 hsa-miR-6742-5p hsa-miR-5707 hsa-miR-520b-3p hsa-miR-5001-5p hsa-miR-95-5p hsa-miR-3936 hsa-miR-151b hsa-miR-519e-5p hsa-miR-4643 hsa-miR-6499-3p hsa-miR-619-5p hsa-miR-3689d hsa-miR-208a-5p hsa-miR-6770-3p
hsa-miR-6724-5p hsa-miR-4281 hsa-miR-4305 hsa-miR-1246 hsa-miR-6734-3p hsa-miR-122-3p hsa-miR-6852-3p hsa-miR-4497 hsa-miR-362-5p hsa-miR-7974 hsa-miR-6746-5p hsa-miR-4434 hsa-miR-664b-3p hsa-miR-4707-5p hsa-miR-8060 hsa-miR-5047 hsa-miR-4642 hsa-miR-4749-5p hsa-miR-5011-5p hsa-miR-519b-5p hsa-miR-4424 hsa-miR-23a-5p hsa-miR-520g-5p hsa-miR-1267 hsa-miR-512-3p
hsa-miR-1288-5p hsa-miR-6766-3p hsa-miR-3162-3p hsa-miR-548y hsa-miR-4436b-5p hsa-miR-618 hsa-miR-147a hsa-miR-3689e hsa-miR-514a-5p hsa-miR-5094 hsa-miR-8052 hsa-miR-7844-5p hsa-miR-4480 hsa-miR-302a-5p hsa-miR-7853-5p hsa-miR-499a-5p hsa-miR-4668-3p hsa-miR-6840-3p hsa-miR-6873-3p hsa-miR-6762-5p hsa-miR-7157-3p hsa-miR-6830-5p hsa-miR-4317 hsa-miR-4257 hsa-miR-658
hsa-miR-548ae-3p hsa-miR-523-3p hsa-miR-6754-3p hsa-miR-579-3p hsa-miR-6852-5p hsa-miR-425-3p hsa-miR-1298-3p hsa-miR-6832-5p hsa-miR-143-5p hsa-miR-652-5p hsa-miR-6849-5p hsa-miR-1277-3p hsa-miR-125b-2-3p hsa-miR-4477b hsa-miR-6129 hsa-miR-7161-5p hsa-miR-5700 hsa-miR-656-5p hsa-miR-6866-3p hsa-miR-3133 hsa-miR-6844 hsa-miR-4517 hsa-miR-106a-5p hsa-miR-500b-5p hsa-miR-4680-5p
hsa-miR-520d-5p hsa-miR-208a-3p hsa-miR-3117-5p hsa-miR-1199-5p hsa-miR-4635 hsa-miR-30c-5p hsa-miR-655-3p hsa-miR-548p hsa-miR-4503 hsa-miR-663a hsa-miR-4763-3p hsa-miR-4442 hsa-miR-3129-3p hsa-miR-4539 hsa-miR-6768-5p hsa-miR-642b-5p hsa-miR-6895-5p hsa-miR-6823-5p hsa-miR-4723-3p hsa-miR-555 hsa-miR-4684-5p hsa-miR-376c-5p hsa-miR-151a-3p hsa-miR-4265 hsa-miR-218-5p
hsa-miR-6769a-3p hsa-miR-548ae-5p hsa-miR-135b-5p hsa-miR-6849-3p hsa-miR-190a-3p hsa-miR-1911-5p hsa-miR-22-3p hsa-miR-3180-3p hsa-miR-5739 hsa-miR-3605-5p hsa-miR-622 hsa-miR-558 hsa-miR-4727-5p hsa-miR-514b-3p hsa-miR-128-2-5p hsa-miR-3928-5p hsa-miR-548b-3p hsa-miR-5684 hsa-miR-188-5p hsa-miR-4701-5p hsa-miR-4527 hsa-miR-6791-3p hsa-miR-6801-3p hsa-miR-502-5p hsa-miR-93-5p
hsa-miR-1180-3p hsa-miR-4441 hsa-miR-5197-3p hsa-miR-4645-3p hsa-miR-181a-2-3p hsa-miR-508-3p hsa-miR-6872-5p hsa-miR-6817-3p hsa-miR-3190-3p hsa-miR-3934-3p hsa-miR-4659a-5p hsa-miR-5582-5p hsa-miR-668-5p hsa-miR-2355-3p hsa-miR-3191-5p hsa-miR-548g-3p hsa-miR-3691-3p hsa-miR-7151-5p hsa-miR-548e-3p hsa-miR-598-5p hsa-miR-365b-3p hsa-miR-4303 hsa-miR-654-3p hsa-miR-6812-5p hsa-miR-4782-5p
hsa-miR-550b-3p hsa-miR-30e-3p hsa-miR-6821-3p hsa-miR-3198 hsa-miR-4507 hsa-miR-3661 hsa-miR-6727-5p hsa-miR-1298-5p hsa-miR-150-5p hsa-miR-3689b-5p hsa-miR-6752-5p hsa-miR-595 hsa-miR-643 hsa-miR-323a-5p hsa-miR-4263 hsa-miR-411-3p hsa-miR-513b-3p hsa-miR-181d-5p hsa-miR-7515 hsa-miR-6885-3p hsa-miR-154-3p hsa-miR-335-3p hsa-miR-6812-3p hsa-miR-650 hsa-miR-23a-3p
hsa-miR-6787-3p hsa-miR-4723-5p hsa-miR-628-3p hsa-miR-648 hsa-miR-153-3p hsa-miR-6789-3p hsa-miR-600 hsa-miR-147b-3p hsa-miR-6514-3p hsa-miR-6867-3p hsa-miR-6733-5p hsa-miR-511-5p hsa-miR-3187-3p hsa-miR-5704 hsa-miR-4691-5p hsa-miR-1207-5p hsa-miR-6795-5p hsa-miR-590-3p hsa-miR-6833-3p hsa-miR-2355-5p hsa-miR-671-5p hsa-miR-28-5p hsa-miR-196b-5p hsa-miR-92a-3p hsa-miR-3620-3p
hsa-miR-599 hsa-miR-382-3p hsa-miR-452-3p hsa-miR-1250-3p hsa-miR-6886-3p hsa-miR-4320 hsa-miR-7114-3p hsa-miR-5703 hsa-miR-7155-3p hsa-miR-450a-5p hsa-miR-8067 hsa-miR-5000-3p hsa-miR-219a-2-3p hsa-miR-5681a hsa-miR-3171 hsa-miR-9-5p hsa-miR-6790-3p hsa-miR-1206 hsa-miR-3141 hsa-miR-302c-5p hsa-miR-6791-5p hsa-miR-450b-3p hsa-miR-4645-5p hsa-miR-483-3p hsa-miR-204-3p
hsa-miR-3675-3p hsa-miR-5100 hsa-let-7c-5p hsa-miR-6786-3p hsa-miR-4781-5p hsa-miR-4742-3p hsa-miR-4755-5p hsa-miR-4652-5p hsa-miR-4449 hsa-miR-186-3p hsa-miR-5007-5p hsa-miR-3921 hsa-miR-548az-5p hsa-miR-8058 hsa-miR-548ba hsa-miR-6757-3p hsa-miR-216a-5p hsa-miR-491-3p hsa-miR-3660 hsa-miR-3161 hsa-miR-4693-3p hsa-miR-1295a hsa-miR-605-5p hsa-miR-6801-5p hsa-miR-190b-5p
hsa-miR-6835-3p hsa-miR-1228-3p hsa-miR-378j hsa-miR-6891-5p hsa-miR-1282 hsa-miR-8086 hsa-miR-1193 hsa-miR-628-5p hsa-miR-580-3p hsa-let-7c-3p hsa-miR-4650-5p hsa-miR-6728-5p hsa-miR-6778-3p hsa-miR-1224-3p hsa-miR-95-3p hsa-miR-6839-5p hsa-miR-4789-3p hsa-miR-4740-3p hsa-miR-4275 hsa-miR-6755-5p hsa-miR-27a-5p hsa-miR-4776-5p hsa-miR-1297 hsa-miR-3689a-3p hsa-miR-4306
hsa-miR-196a-5p hsa-miR-4431 hsa-miR-5191 hsa-miR-892a hsa-miR-215-5p hsa-miR-4664-5p hsa-miR-1303 hsa-miR-4693-5p hsa-miR-26a-2-3p hsa-miR-129-2-3p hsa-miR-6736-5p hsa-miR-1293 hsa-miR-4691-3p hsa-miR-197-3p hsa-miR-5006-5p hsa-miR-1301-3p hsa-miR-3191-3p hsa-miR-5195-5p hsa-miR-17-3p hsa-miR-573 hsa-miR-190a-5p hsa-miR-660-3p hsa-miR-378a-5p hsa-miR-6894-3p hsa-miR-6851-5p
hsa-miR-1286 hsa-miR-1-3p hsa-miR-5194 hsa-miR-6515-3p hsa-miR-1183 hsa-miR-323b-3p hsa-miR-6845-3p hsa-miR-6848-5p hsa-miR-876-3p hsa-miR-1285-3p hsa-miR-6802-5p hsa-miR-6827-5p hsa-miR-4528 hsa-miR-4271 hsa-miR-6870-5p hsa-miR-3126-3p hsa-miR-3713 hsa-miR-1248 hsa-miR-125b-1-3p hsa-miR-106b-5p hsa-miR-7-5p hsa-miR-933 hsa-miR-5089-5p hsa-miR-3689c hsa-miR-767-5p
hsa-miR-1238-5p hsa-miR-4418 hsa-miR-4284 hsa-miR-934 hsa-miR-140-3p hsa-miR-6735-5p hsa-miR-4302 hsa-miR-26a-1-3p hsa-miR-4529-3p hsa-miR-708-5p hsa-miR-3158-5p hsa-miR-6728-3p hsa-miR-4699-5p hsa-miR-7-2-3p hsa-miR-155-3p hsa-miR-3977 hsa-miR-939-3p hsa-miR-4509 hsa-miR-3615 hsa-miR-509-3p hsa-miR-3666 hsa-miR-4732-5p hsa-miR-4499 hsa-miR-588 hsa-miR-3922-5p
hsa-miR-28-3p hsa-let-7f-5p hsa-miR-2909 hsa-miR-27a-3p hsa-miR-384 hsa-miR-4264 hsa-miR-6816-5p hsa-miR-885-5p hsa-miR-3678-3p hsa-miR-6834-5p hsa-miR-4540 hsa-miR-541-5p hsa-miR-6743-5p hsa-miR-4646-5p hsa-miR-34c-3p hsa-miR-514a-3p hsa-miR-6814-5p hsa-miR-2110 hsa-miR-6090 hsa-miR-7851-3p hsa-miR-3908 hsa-miR-4765 hsa-miR-3074-5p hsa-miR-5690 hsa-miR-3185
hsa-miR-4758-5p hsa-miR-6500-3p hsa-miR-130b-3p hsa-miR-1277-5p hsa-miR-4800-5p hsa-miR-3672 hsa-miR-449b-5p hsa-miR-4707-3p hsa-miR-4515 hsa-miR-6508-5p hsa-miR-3622a-5p hsa-miR-6877-3p hsa-miR-6865-3p hsa-miR-6888-5p hsa-miR-6782-3p hsa-miR-548bb-5p hsa-miR-6807-3p hsa-miR-15a-5p hsa-miR-365a-5p hsa-miR-3136-3p hsa-miR-5007-3p hsa-miR-4757-3p hsa-miR-4777-5p hsa-miR-3927-3p hsa-miR-133a-3p
hsa-miR-5091 hsa-miR-4477a hsa-miR-1252-3p hsa-miR-6134 hsa-miR-29a-3p hsa-miR-519d-5p hsa-miR-4639-5p hsa-miR-877-5p hsa-miR-485-5p hsa-miR-296-3p hsa-miR-4694-5p hsa-miR-4464 hsa-miR-6778-5p hsa-miR-6837-5p hsa-miR-500a-5p hsa-miR-4764-3p hsa-miR-3622b-3p hsa-miR-450a-2-3p hsa-miR-1253 hsa-miR-759 hsa-miR-219a-5p hsa-miR-5089-3p hsa-miR-561-5p hsa-miR-1537-5p hsa-miR-6131
hsa-miR-5579-5p hsa-miR-4293 hsa-miR-520h hsa-miR-200c-5p hsa-miR-215-3p hsa-miR-4534 hsa-miR-214-5p hsa-miR-202-3p hsa-miR-4482-5p hsa-miR-6810-3p hsa-miR-7845-5p hsa-miR-301a-5p hsa-miR-4258 hsa-miR-6795-3p hsa-miR-200c-3p hsa-miR-297 hsa-miR-3160-3p hsa-miR-132-3p hsa-miR-548x-3p hsa-miR-554 hsa-miR-6755-3p hsa-miR-6077 hsa-miR-518c-3p hsa-miR-129-5p hsa-miR-187-3p
hsa-miR-6889-5p hsa-miR-616-5p hsa-miR-7852-3p hsa-miR-6883-5p hsa-miR-1234-3p hsa-miR-4664-3p hsa-miR-5002-3p hsa-miR-4742-5p hsa-miR-330-3p hsa-miR-4324 hsa-miR-2115-5p hsa-miR-1264 hsa-miR-18a-5p hsa-miR-367-3p hsa-miR-4704-3p hsa-miR-517a-3p hsa-miR-8085 hsa-miR-432-5p hsa-miR-8056 hsa-miR-578 hsa-miR-4662b hsa-miR-3184-3p hsa-miR-5193 hsa-miR-6858-3p hsa-miR-4470
hsa-miR-625-5p hsa-miR-548am-5p hsa-miR-6080 hsa-miR-5189-3p hsa-miR-5087 hsa-miR-4712-3p hsa-miR-526b-3p hsa-miR-6500-5p hsa-miR-4254 hsa-miR-4697-5p hsa-miR-4662a-3p hsa-miR-7855-5p hsa-miR-654-5p hsa-miR-676-5p hsa-miR-550a-5p hsa-miR-4446-5p hsa-miR-3654 hsa-miR-548w hsa-miR-6756-3p hsa-miR-6835-5p hsa-miR-3182 hsa-miR-3152-3p hsa-miR-1263 hsa-miR-4662a-5p hsa-miR-5697
hsa-miR-223-5p hsa-miR-374a-3p hsa-miR-4669 hsa-miR-6515-5p hsa-miR-6504-5p hsa-miR-4661-5p hsa-miR-5688 hsa-miR-873-3p hsa-miR-3960 hsa-miR-523-5p hsa-miR-6089 hsa-miR-6889-3p hsa-miR-3145-5p hsa-miR-2682-5p hsa-miR-1539 hsa-miR-3677-5p hsa-miR-518b hsa-miR-6720-5p hsa-miR-6875-5p hsa-miR-504-5p hsa-miR-548t-3p hsa-miR-450b-5p hsa-miR-6744-3p hsa-miR-515-3p hsa-miR-513b-5p
hsa-miR-92a-2-5p hsa-miR-548ar-3p hsa-miR-4668-5p hsa-miR-6073 hsa-miR-4277 hsa-miR-4783-5p hsa-miR-6763-5p hsa-miR-5687 hsa-miR-6876-5p hsa-miR-4283 hsa-miR-548d-3p hsa-miR-873-5p hsa-miR-4666a-5p hsa-miR-433-3p hsa-miR-4759 hsa-miR-4717-5p hsa-miR-4639-3p hsa-miR-32-5p hsa-miR-885-3p hsa-miR-200a-5p hsa-miR-6740-3p hsa-miR-539-3p hsa-miR-6512-3p hsa-miR-6804-3p hsa-miR-6830-3p
hsa-miR-4725-5p hsa-miR-5683 hsa-miR-4756-5p hsa-miR-3922-3p hsa-miR-892b hsa-miR-6890-3p hsa-miR-340-5p hsa-miR-98-5p hsa-miR-4756-3p hsa-miR-4640-3p hsa-miR-6783-3p hsa-miR-4726-5p hsa-miR-8073 hsa-miR-6816-3p hsa-miR-627-3p hsa-miR-4290 hsa-miR-4672 hsa-miR-6773-5p hsa-miR-3120-3p hsa-miR-221-5p hsa-miR-6745 hsa-miR-888-3p hsa-miR-4722-3p hsa-miR-125a-5p hsa-miR-6761-3p
hsa-miR-4760-5p hsa-miR-7154-5p hsa-miR-610 hsa-miR-874-5p hsa-miR-7978 hsa-miR-4432 hsa-miR-1915-5p hsa-miR-3925-3p hsa-miR-4774-5p hsa-miR-4738-3p hsa-miR-4697-3p hsa-miR-802 hsa-miR-539-5p hsa-miR-1197 hsa-miR-4315 hsa-miR-548v hsa-miR-6729-3p hsa-miR-378d hsa-miR-651-5p hsa-miR-20b-3p hsa-miR-6838-3p hsa-miR-3126-5p hsa-miR-4656 hsa-miR-561-3p hsa-miR-3945
hsa-miR-7151-3p hsa-miR-487b-3p hsa-miR-1227-3p hsa-miR-1260b hsa-miR-518d-5p hsa-miR-548k hsa-miR-6751-5p hsa-miR-301a-3p hsa-miR-584-3p hsa-miR-5580-3p hsa-miR-3680-5p hsa-miR-920 hsa-miR-6513-3p hsa-miR-520c-5p hsa-miR-219b-5p hsa-miR-6780b-3p hsa-miR-134-3p hsa-miR-5591-3p hsa-miR-4253 hsa-miR-3157-5p hsa-miR-574-5p hsa-miR-6828-3p hsa-miR-4433b-3p hsa-miR-365b-5p hsa-miR-3913-5p
hsa-miR-4799-5p hsa-miR-98-3p hsa-miR-1470 hsa-miR-499b-5p hsa-miR-5702 hsa-miR-548o-5p hsa-miR-300 hsa-miR-3684 hsa-miR-3915 hsa-miR-301b-5p hsa-miR-4309 hsa-miR-6823-3p hsa-miR-3121-5p hsa-miR-4671-3p hsa-miR-3130-3p hsa-miR-1827 hsa-miR-6769a-5p hsa-miR-296-5p hsa-miR-4492 hsa-miR-376a-3p hsa-miR-585-5p hsa-miR-4298 hsa-miR-4476 hsa-miR-663b hsa-miR-135a-3p
hsa-miR-4700-3p hsa-miR-219a-1-3p hsa-miR-3929 hsa-miR-3179 hsa-miR-6737-5p hsa-miR-3155a hsa-miR-6861-5p hsa-miR-148a-5p hsa-miR-7155-5p hsa-miR-103a-2-5p hsa-miR-488-3p hsa-miR-4473 hsa-miR-6786-5p hsa-miR-548ad-3p hsa-miR-152-3p hsa-miR-4437 hsa-miR-1251-5p hsa-miR-5681b hsa-miR-6804-5p hsa-miR-4427 hsa-miR-1912-3p hsa-miR-5582-3p hsa-miR-4690-5p hsa-miR-6760-3p hsa-miR-3064-3p
hsa-miR-3184-5p hsa-miR-3681-3p hsa-miR-3155b hsa-miR-548am-3p hsa-miR-4694-3p hsa-miR-4452 hsa-miR-3926 hsa-miR-4667-5p hsa-miR-1178-3p hsa-miR-2467-3p hsa-miR-4670-3p hsa-miR-502-3p hsa-miR-6873-5p hsa-miR-662 hsa-miR-345-3p hsa-miR-3140-3p hsa-miR-621 hsa-miR-1914-3p hsa-miR-195-5p hsa-miR-4775 hsa-miR-4762-5p hsa-miR-3151-5p hsa-miR-6772-5p hsa-miR-4484 hsa-miR-6505-5p
